Cell type: T helper cell, Lung
Species: Homo sapiens
Database: CellMarker 2.0
Cell Ontology: CL:0000912
Papers: Enhanced antigen presenting and T cell functions during late-phase allergic responses in the lung. Clinical and experimental allergy : journal of the British Society for Allergy and Clinical Immunology 2017 (PMID 29105205)
Tissue: Lung
Condition: normal

Marker genes (1):
- GP1BA (glycoprotein Ib platelet subunit alpha): experiment (PMID 29105205)
